Organism: Mus musculus
Source: TFLink, small- and large-scale evidence (part 1 of 3)

Targets (8835):
Zfp62, Ndufb5, Pcbd2, Eef2, Wdr4, Llgl2, Dusp10, Abcf3, Kdm4a, Rps27l, Arid4a, Homer1, Gata6, Pno1, Gpatch11, Dennd1a, Htra2, Med13, Sec23a, Capns1, Paqr3, Mfsd8, Ap4e1, Zbp1, Lonrf1,
Nhlrc3, Aim2, Atp5mc3, Dcaf12, Pip4p1, Vps16, Vhl, Asic3, Rpl17, Grb2, Crlf3, Tada2b, Arhgef37, Cyhr1, Dnaja4, Mus81, Ugt1a6a, Vsir, Pitpnc1, Wfdc2, Hip1, Cnnm4, Tyw1, Lce1b, Grm8,
Olfm3, Ctr9, Sik2, Psmb6, Ndrg1, Nfic, Fnip2, Plec, Atg10, Gpatch2, Rhbdd3, Trip12, Spns2, Pole3, Dnajb14, Ofd1, Gstm6, Fgd6, Jmjd7, Pck2, Heg1, Elmod3, Prr14l, Kat14, Scfd2,
Irf2bpl, Adam9, Usp39, Gm28036, Strap, Acot2, Rps4x, Pdcd4, Rps19, Slc25a14, Hspb2, Six1, Golga5, Usp33, Myo1e, Wfikkn1, Depdc7, Bet1l, Zmat3, Rpusd1, Cyb5d1, Smoc1, Ahcy, Chsy3, Cep76,
Tax1bp1, Gclm, Spns1, Fbrsl1, Tspoap1, Vav2, Ganc, Qki, Prag1, Ephx1, Nolc1, Zfp866, Nfat5, Taf15, Top1, Rps14, Ldaf1, Nptn, Shld2, Ash2l, Rdh16f1, Aig1, Ca5b, Nkiras2, Slc25a48,
Mrpl33, Sort1, Eva1c, Spaca6, Reep6, Cdc42, Rae1, Psma2, Arrdc3, Tsc22d2, Npdc1, Harbi1, Rab5c, Zfp771, Mtss1, Actn1, Dcaf15, Pdcd10, Net1, Tmsb15b1, Gm20449, Slc39a14, Rcc2, Ankrd44, Ints9,
Arglu1, Gen1, Zfc3h1, Aox1, Elmod2, Cd55, Tcf7l2, Zfp707, Faah, Ube2n, Phf5a, Anxa6, Dtymk, Mapkapk3, Ube2l3, Btbd2, Anapc10, Cyth2, Dnajc6, Rps6ka4, Mllt1, Flywch1, Cyrib, Smim10l1, Adarb1,
Srgap2, Trp53inp2, Zranb3, Unc13a, Amer1, Mrps18c, Ttbk2, Mif, Epb41, Hoxa7, Hc, Champ1, Galnt15, Gprin3, Asap2, Nras, Fcor, Ubqln1, Gpld1, Fgl1, Hccs, Cacfd1, Zfp800, Them7, Map9,
Qtrt2, Bri3bp, Ier2, Ppfia4, Ube4b, Bmf, Adck2, Rer1, Espl1, Ephb3, Ccdc9, Dapk1, Rpusd2, Nucleolin, Wac, Slc17a3, Ell, Mypop, Mpdz, Abcd3, Xpnpep1, Fancm, Man1a, Tm7sf2, Nav2,
Sf3b4, Cct5, Ugcg, Zfp119b, Arid5a, Fam171a1, Klhl28, Fgfr3, Ipo5, Slc39a7, Mvb12b, Ccdc157, Tfcp2l1, Slc15a5, Zfyve16, Zw10, 1810010H24Rik, Nbeal1, Kpna6, Egln2, Gipc1, Zscan21, Rnf126, Iqsec1, Tdrd7,
Ccdc112, Pdk1, Bnip1, Aagab, Pdzd2, Nap1l1, Tnfrsf1a, Slc35e4, Gpr3, Gatad2b, Plpp1, Cfhr2, Ninj1, Trim45, Casp8ap2, Rbms1, Slc4a2, Ccdc73, Cyp2b10, Mertk, Tatdn2, Dock5, Speg, Ttll10, Vwa2,
Exoc2, Tvp23b, Smpd2, Tpm1, Trpm8, Cfb, Tex12, Qprt, Zfp628, Cebpa, Herpud2, Acvr2b, Ubr4, Irag2, Wtip, Zfpl1, Adh7, Mfap3, Ilkap, Crp, Mdp1, Dck, Ppp1r42, Itih3, Mthfsd,
Agk, Upf2, Glud1, Gm9958, 2200002D01Rik, Kars1, Ugt1a6b, Sp100, Snx24, Tspan5, Kdsr, Lrrc46, Rnf157, Msmo1, Rpp38, Incenp, Pnkd, Creld2, Qpctl, Tbc1d7, Mtbp, Glis3, Itpk1, Jkamp, Ptbp1,
Srsf9, Slc35a5, Tdp2, Fam241b, Flvcr2, Ganab, Gabarap, Eif4ebp3, Zfp444, Ift140, Grtp1, Bpnt1, Lars1, Kiz, Tnk2, Casp3, Gsk3a, Lig4, Myorg, Irf2, Plcb3, Pelp1, Arfgef2, Tkt, 4933424G06Rik,
Zfp566, Nat10, Pced1a, Tmem170, Phf8, Lactb, Ergic1, Zcchc8, Kcna7, 4930558K02Rik, Vps28, Clptm1l, D2hgdh, Faf1, Abcb9, Hexim1, Zfp354b, Pold4, Ifnar1, Elovl5, Zbtb2, Ugt2b35, Denr, Zbtb41, Nipa2,
Rexo5, Trmt1, Dnajb4, Fam169b, Gab2, Hs1bp3, Hif1an, Anp32b, Tle2, Hps6, Zfp619, Hnrnpdl, Cul3, Dynll2, Pcm1, Serpina6, Klhl21, Nbn, Tbp, Nat9, Tollip, Wrap73, Ralgapb, Rasef, Gemin4,
Dut, Tmem167b, Camk2b, Lrrc58, Ybx1, Gtf2a2, Usp3, Cdt1, Rhot2, Lztfl1, Msantd3, Zfp143, Yipf6, Gm21981, Fech, Stx12, Gbp2, Pdik1l, Lnx2, Mtif3, Fkbp7, Tbl1xr1, Stag1, Trib2, Rapgef4,
Nfs1, Rnd1, Rasd1, Mfsd2a, Arsg, Senp3, Apoh, Zfp629, Mprip, Pxmp2, Dedd2, Igf2, Rnf43, Ppp1r26, Rell1, Bet1, Gng7, Ubxn6, Lman2l, Inka2, Ctsl, Szt2, Fabp1, Prrc1, Dnajb1,
Ap5z1, Mal2, Calcrl, Washc4, Clec12a, Cabyr, Dop1a, Dhdds, Zfp111, Farp1, Cdipt, Mterf3, Pdgfd, Cyp2d40, Trpt1, H2-D1, Masp2, Map3k5, Hsdl2, Ccdc74a, Mta2, Slc25a4, Fam193a, Adgb, BC024978,
Ttyh1, Mef2a, N4bp2l1, Trak1, Tulp4, Eif4e2, Zbtb4, Cr1l, Rcor1, Ndufv1, Ccser2, Prpf31, Klhdc2, Mrps28, Ska1, Tstd2, Thoc3, Mtx1, Nfkbiz, Saa4, Klf2, Rai1, Fstl1, Dcun1d3, Large1,
Parp12, Otc, Golt1a, Herc4, F10, Zfp280b, Hdac1, Mettl26, Rnf166, Cflar, Focad, Klhl10, Armh1, Slc35e3, Chrd, Nol10, Acox1, Nup58, Slc1a2, Rap1gds1, Ptprg, Epc1, Kdm6b, Nol8, Frg1,
Zfp422, Ncbp3, Ing5, Mrps27, Plcl2, Tbc1d10c, Paip2b, Tubgcp6, Txnrd2, Stkld1, Uggt2, Chchd7, Tnfrsf12a, Mtnd3, Rbm15, Ushbp1, Lrch4, Nudt21, Sec31a, Ube2a, Cmss1, Sp1, Ctso, Tpr, Wipi1,
Dmwd, Lcor, Ift81, Nsl1, Gadd45g, Ptcd2, Dnai1, Ube2g2, Cradd, Srrt, Hp1bp3, Rev1, Mpv17l2, Ell2, Mup6, Usp47, Hoxa4, Cpt2, Rnf11, Oxa1l, Cdc123, Sprr1a, Cndp2, Tpd52, Dlgap1,
Tgm2, Nherf2, Pgm1, Dhx29, Sys1, Uqcrh, Atn1, Dna2, Il17rb, Alkal1, Atg9b, Slc25a38, Commd1, Ppp2r5a, AI987944, Oxsm, Mroh2a, Atg13, Tmod3, Ostf1, Slc66a1, Uck2, Mgat4b, Dtd1, Stx16,
Tlcd2, Ank, Nip7, Ccl9, Mpeg1, Kdm6a, Exo5, Mtcp1, Rbl2, Nrros, E130208F15Rik, Ccna2, Hrob, Zfp592, Prpf40a, Rbfox3, Zmynd8, Tbcd, Srebf1, Anln, Hsd17b10, Rnf8, C4b, Ccdc77, Wdr35,
Dnttip2, Gpr137, Csrp3, Adamts17, Iffo1, Aadac, Tpk1, Cggbp1, Mrpl17, Rrbp1, Mastl, Sgk3, Ipmk, Mkrn2os, Rnf14, Mrpl12, Zc3h18, Evi5, Sfxn4, Ddit3, Nudt6, Dcun1d2, Gpr107, Sesn1, Ppa1,
Acbd5, Ptpn2, Nos1ap, Arl4c, Slc7a1, Tbcel, Mtarc2, Ptpn12, Faf2, Prkaa1, Nabp2, Sesn3, Slc20a1, Marchf8, Tasor, Dele1, Slc35a4, Gm21985, Mlx, Pofut1, Kifc2, Sox7, Cyb5r4, Rybp, Rab11fip2,
Psmb2, Psph, Inmt, Prkacb, Aspscr1, BB014433, Pdia6, Wdr45b, Pdf, Morc3, Pkdcc, Rnft2, Fhip1b, Fubp1, G430095P16Rik, Zfp229, Clrn2, Timm22, Hectd1, Ctla2b, Pygo2, E2f4, Capzb, Aco2, Ccdc32,
Cpt1a, Plod1, Pign, Zfp282, Mapk1, Marchf9, Cox20, Nt5m, Fbxw2, B4galt1, Tufm, Gabarapl1, Arsa, Saysd1, Chd9, Pam, H3-3a, Smox, Vasp, Socs4, Nudt13, Clec2d, Mmp15, Pgghg, Bst2,
C1galt1, Pttg1ip, Spata13, Tomm5, Atg3, Nxph1, Tcte2, Abcb7, Mex3b, Ift20, Mfsd1, Tdrkh, Zbtb7a, Kank4, Washc2, Tpcn1, Hes1, Tcp1, Fbxl7, Rbbp7, Strn3, Rgp1, Slc35d2, Cntn2, Syncrip,
4833439L19Rik, Galnt9, Cryz, Tcf4, Shq1, Gpt2, Mphosph6, Cav1, Uck1, Snrpe, Utp25, Atm, Ntrk2, Crybb3, Atf7, Klf10, Inhbc, Cdh4, Azi2, Slc40a1, Eif1, Cryzl1, Tomt, Fam110c, Eloa,
Peli1, Fem1a, Sart3, Cenpu, Neu1, Dnaja1, Gm26920, Odc1, Ralgds, Zfp358, Rpl15, Cntln, Mug1, Tmem120a, Sec22b, Ccdc68, Pnpla6, Slc35h1, Mafa, Nkap, Atoh8, Paxip1, Rtf1, Ube2e1, Sphk2,
Gsn, Micall2, Clec4a1, Nrtn, Cpne2, Usp5, Nsfl1c, Nudt4, Castor2, Hmgcs2, Tmem183a, Umps, Glrx3, Timcc, Haus7, Stk4, Arpc2, Tbc1d16, Gm38303, Igsf9, Trappc10, Dda1, Thnsl1, Anapc13, Ppp2r1b,
Pkig, Wdr76, Ar, Rab35, Noct, Ccdc160, Phf3, Cfi, Suco, Zfp113, Usp15, Vgll4, Tfb2m, Tti1, Rspry1, Tomm22, Pin1, Gm20715, Tlr12, Inava, Mccc1, Gtf2h3, Cog4, Hfm1, Mapkapk5,
Shcbp1, Heatr5a, Mgat5b, Gm26965, Lin52, Ctdspl, Casp1, Tsc2, Prdm2, Or10g7, Tuba1c, Gamt, Carhsp1, Nrg4, Apoc3, Iars1, Tmem62, Cyp2c67, Ywhab, Zfp575, Cacybp, Chn2, Khnyn, Pi16, Ccdc30,
Polk, Nacc1, Eml6, Rnf138, Bag3, Repin1, Ngef, Tymp, Smtn, Sema6d, Mtm1, Dio1, Trappc2b, Elf1, Cdc73, Egln1, Irf5, Hspb6, Dcbld2, Nde1, Slc25a23, Foxo3, Il18bp, Ccdc162, Ints10,
Ahcyl1, Ifnar2, Hnrnpd, Thap1, Ppp1r16b, Tasp1, Txnrd1, Elovl6, Rrp8, Thoc7, Rap1b, Cttnbp2, Ankrd39, Ddx50, Ap3s2, Iqgap2, Pip4k2c, Rrp15, Gck, Rsad1, Ttc39c, C9, Xpr1, Cish, Sap30,
Fubp3, Zfp518b, Gnl3, Elp4, Zbtb33, Dtwd1, Ramacl, Mrs2, Pank2, Igfbp4, Csnk1g2, Ro60, Rnf141, Trib1, Mrpl51, Arl6ip5, Gemin2, Atp6v1d, Zdhhc14, Zfp511, Vps37a, Bcam, Abat, Zcchc4, Mcl1,
Arhgef1, Mob3a, Rusc1, Ccnd3, Eif4a1, Sec16a, Zmym3, Il4i1, Marveld3, Vars1, Olig1, Zzef1, Foxn2, Slc26a2, Tfb1m, Wfdc1, Idua, Gfpt1, Coro1c, Cfap298, Cdk14, Trpm7, Lrrc51, Gle1, Gdap2,
Sidt2, Fastkd5, Plaa, Tcf3, Zfp617, Ranbp10, Zfand3, Fbxo2, Pigu, Cln8, Ppic, Tars1, Cyp2c69, Creld1, Cyp51, Plscr1, St3gal4, Ankrd50, Rps16, Snx2, Chrna2, Gc, Cldnd1, Abcd1, Ikzf5,
Rwdd1, 1700102P08Rik, Prr3, Srrm4, Esd, Cep128, Rnf181, Tent4a, Spink10, Ccdc6, Casp6, Snn, Vim, Pls3, Sptlc2, Rictor, Cdkn1b, Epo, Zfp933, Babam1, Cpne8, Ptprd, Ncor2, Pcmtd1, Cog7,
Nsun4, Zfhx2, Mettl6, Mrps16, Slc48a1, Trpm2, Pdcd6, Klc4, Prpf3, Slx4ip, Glrx, Tmem50a, Ring1, Aldh3a2, Fbxo5, Zfp607b, Nrip1, Tma16, Socs1, Wdr5, Rfx7, Tmx4, Pyroxd1, Tcf12, Enc1,
Zfp119a, Zfp174, Pmpca, Zc3h12c, Atg4c, Ccdc47, Dock7, Zfp1, Rbbp4, Msantd2, Lrp12, Mat2b, Shroom3, Dhx35, Fam216a, Hmmr, Clec4a2, Fndc3a, Dffb, Serp1, Msl3, Fgfr2, Tgfbr1, Atpaf2, E030018B13Rik,
Sel1l3, Kat6a, Large2, Pbx2, Clcnkb, Man1a2, Sult1b1, Orc5, Pcdhgb7, Slc18b1, Ppp2r5d, Zfp41, Tmem120b, Sfxn1, Bend7, Rbm8a, D030025P21Rik, Ggact, Tex30, Gatm, Kat7, Pou2f1, Crhr2, Slc1a5, Zfp51,
Nt5c3b, Tnks, Supv3l1, Uox, Arl6, Uqcrb, Prkch, Coa8, Atp1b3, Rab43, Atad5, Arap1, Rdh14, Fignl1, Ttc16, H2ac4, Cyp2r1, Safb, Atp6v1a, Nek6, Ass1, Pcsk5, Creb3, Acaa2, Tlcd4,
Trim12c, Luc7l2, Mindy2, Eed, Fign, Rpl18, Dpp9, Elmo1, Gss, Rbm17, Lce6a, Ankle1, Asb15, Mex3a, Cul7, Dnajc22, Nhp2, Tomm34, Npepps, Trf, Pdlim5, Nop56, Zfp661, Dlst, Arhgdib,
Nek8, Itgav, Gpr19, Pon3, Lpar5, Rsph4a, Snrpa1, Tbc1d14, Cry2, Spopl, Gng12, Gm29394, Ddx51, Tmtc2, Hpn, Selenok, Maob, Erln, Mier1, Lsm12, Lysmd3, Kpnb1, Acp2, Anp32a, Cry1,
Lrrc1, Sdc1, Mcm3ap, Clns1a, Tapbpl, Gpr160, Rnf111, Rimklb, Map1lc3a, Dram2, Ccnd1, Aldh8a1, Chd3, Rtn4, Sema6b, Polr3k, Mapk1ip1l, Tgfb2, Adss1, Cox17, Abhd14a, Dnaja3, Gtpbp2, Intu, Arhgef28,
Rprd1a, Epha1, Mrps21, Spg11, Vars2, Gcsh, Edem1, Slc25a33, Ap5m1, Sptan1, Flvcr1, Iqgap1, Pik3cb, Cdkn2d, Os9, Cxadr, Hrg, Kin, Rbm4, Nsun3, Tardbp, Dmpk, Ptpn11, Stard9, Gabarapl2,
Psme3, Trim44, Scaf8, Zfp637, Tyw2, Rtn4rl1, U2af1, Uckl1, Spaar, Senp7, Cfap46, Wfs1, Coq8a, Zfp112, Lias, Mpv17l, Spop, Mms19, Stxbp6, Dusp1, Rdm1, Dsc2, Dars2, Mnmip1, Sox6,
Ttll5, Alkbh2, Arhgap4, Pigz, Ugt2b36, Clu, Ift27, Pgm2, Gnpnat1, Apoe, Sorbs2, Ctsc, Col27a1, Per1, Dhrs7, Slc35d1, Gucd1, Atp8b1, Lacc1, Scyl3, Mgrn1, Taf5l, Mlycd, Asf1b, Tshz3,
Slco2b1, Xkr9, Mast2, Brwd3, Zfp872, Tomm70a, Gtf2e2, Rps12, Rfk, Slc25a39, Spag7, Hmgn5, Nmbr, Necap1, Nisch, Sorbs1, Sri, Zfp407, Vangl1, Gm9903, Retreg1, Rrp1b, Sema3c, Dcx, Ccn1,
Slc16a10, Slc30a3, Tnks2, Cldn14, Rusc2, Snx33, Ints6, Top1mt, Slc33a1, Ube2q2, Klhl9, Gm28778, Nup93, Usp46, Rnaseh2a, 4930513O06Rik, Mms22l, Dhx33, Tubb5, Psme1, Ogdh, Lingo2, Ca7, Abcb11, Kpna4,
Spring1, Hes3, Eya3, Parp4, Tgtp2, Mocos, Rpl9, Zfp672, Mrps5, Rab14, Naa15, Mettl2, Btbd9, Itih4, Spc24, Slc25a29, Rngtt, Paics, Zfat, Dxo, Lmnb2, Lrrc14, Rhot1, Map2k1, Bag4,
Ddx56, Nup153, Onecut1, Ccdc87, Dennd6b, Map4k4, Ap1m1, Prickle4, Palld, Pcf11, Prrg4, Mxd3, C1qc, Atp6v0a4, Stx6, Nhsl1, Pwwp2a, Rgl2, Ces3a, Saxo5, Xtbd1, Syndig1l, Zfp788, Cst3, Ctu1,
Elp2, Upf3a, Ccar1, Paxx, Ehd1, Aggf1, Arap2, Zfp36l1, Tmco6, Folr1, Cfap20dc, Tmed4, Dnajc5, Tyw3, Dnase1l3, Crebzf, Slc17a2, Yif1a, Sec22a, Zdhhc23, Tmem63a, Rtn4ip1, Mapkbp1, Abcb5, Fam168b,
Gprasp1, Ccnl2, Smc2, Loxl4, Rtel1, Ttpal, Man1b1, Spcs2, Galr3, Rlf, Ints4, Dhx8, Bbc3, Ino80, Serbp1, Rps26, Ewsr1, Rilp, Rest, Ldha, Wnk2, Ide, Xpo6, Polr2e, Gm6658,
Lss, Tcea1, Zcrb1, Taf1c, Sdhd, Sbf2, Swi5, Sdc4, Zfp760, Icam2, Sult2a8, Or9m1b, Synpo2, Msh5, Atp9a, Ces2h, Grhl1, Ythdf3, Scnm1, Hspg2, Vkorc1l1, Eci2, Ttc19, H1f1, Nadk2,
Ubxn2a, Ddx31, Eif2d, Rab6a, Tiprl, St6galnac6, Uggt1, Asb6, Ncoa4, Mtnd4l, Pdcl3, Tspan17, Pibf1, Cdk8, Cyp3a57, Ski, Serpina10, Pgrmc2, Prr14, Neurl2, Liph, Wdr53, Arl2bp, H2ac22, Rbm34,
Noc4l, Fam161a, Bpgm, Hipk2, Inhbb, Rock1, Inpp5f, Zbtb18, Arhgap28, Slc22a7, Rpl27, Ago1, Zfp759, Ugt3a1, Uba52, Atox1, Abcc6, Gsto2, Nup188, Map3k21, Arl8a, Qtgal, Ets1, Wwp1, Abca3,
Ankrd13c, Klf13, Dock6, Rnf139, Golga4, Cplane1, Itsn2, Uhmk1, Uhrf2, Fut8, Tctn3, Mutyh, Plin2, Samd14, Scnn1g, Cep95, Rarres2, Tmed10, Ccn2, Zbtb43, Cdadc1, Tusc2, Gna11, Pwwp3a, Apc,
Nhej1, Igfbp1, Mrps33, Crtc1, Afg3l1, Ola1, Ankrd17, Cfap221, A930004D18Rik, Mob4, Fdx1, Tmpo, Tnfaip1, Eno1, Ribc1, Sar1b, Zfp747, Xpc, Tln1, Prmt7, Mrpl43, Ebf2, Sp5, Arid3a, Cptp,
Zc2hc1a, Afg2a, Cpsf4, Cdkn3, Klhl36, Tnfrsf1b, Adcy3, Pde7b, Nck2, Ice2, Eif4a2, Tesk2, Pea15a, Akap7, Stmn1, Prpsap1, Gda, Fcf1, Anapc2, Nudt19, Apex2, H2az1, Rabgap1, Romo1, Tmem245,
Ephb6, Slc35c1, Scnn1a, Krt23, Cdk4, Lamc3, Prpf4, Smim29, Rps23rg1, Susd6, Mettl4, Txndc12, Tnfaip6, Idh3g, Ubap1, Zfp882, Vps18, Rxylt1, Ankrd35, Hmbox1, Gm28042, Muc1, 1700113H08Rik, Ist1, Susd1,
Cbx7, Rreb1, Tut7, Dlgap4, Actr2, Ago3, Dusp14, Abhd15, Spryd7, Ubxn7, Ttpa, Hspa8, Ubqln4, Akr1c19, Psma7, Tigd3, Vcam1, Ints12, Ankrd28, Rpl13, Nono, Map1lc3b, Hsd17b2, Arid1a, Garnl3,
Cyp2c38, Dync1li1, Adgrl3, Trappc6a, Rasa4, Vps54, Rcl1, Rack1, Pabir1, Mpzl2, Klhl11, Ddx24, Dysf, Sympk, Pacsin2, Slc27a2, Mroh8, Rtcb, Dvl2, Asf1a, Rps10, Dnajc3, Zbtb21, Tnfrsf11a, Armc2,
Gdf2, Trim30d, Leap2, Fbxl21, Zfyve27, Smim30, Hsd17b7, Cycs, Zbtb7b, Tedc2, Bloc1s2, Rhobtb2, Etv1, Cdk12, Fpgt, Kif2c, Pgap2, Dctpp1, Srf, Tjp1, Drosha, Atp7b, Stk11, Ift172, Sharpin,
Brd7, Hilpda, Tlr11, Anapc11, Zfp423, Tacc3, Arl6ip6, B9d2, Ppp2cb, Rmi1, Hint1, Il6ra, Ambp, Snx21, Rogdi, Ppp1r9b, Cyb561d1, Gxylt1, Pcnx4, Sec14l4, Abca14, Nrbf2, Ids, Rassf6, Etfa,
Pebp1, Gtf2e1, Adgre5, Akap10, Fut10, Abhd13, Gnb1, Lmna, Pik3c3, Exoc8, Itpkc, Rabl3, Rpusd3, Axin2, Gm9925, Rpl22, Lrrfip2, Dnajc17, Trp53, Cald1, Maml1, Zfpm1, Pml, Spmip2, Eefsec,
Eif2ak1, Nphp1, Zscan25, Espn, Txnl1, Ulk2, Zbtb20, Med17, Ccdc174, Ptbp3, A530016L24Rik, Etv6, Bace2, Atg12, Slc29a1, Rsbn1l, Nlrp12, Hyal1, Hira, Cyren, Gga2, Enpp4, Slc25a13, Slc25a30, Agrn,
Atp5pb, Itpr1, Dcaf11, Desi1, C5ar2, Sf3b2, Myc, Zhx3, Fam53c, Rbbp6, Lyrm9, F3, Trappc3, Nmd3, Thumpd2, Metrnl, Cxxc1, D3Ertd751e, Rapgef3, Zmym5, Map2k2, H1f4, Adap1, Cnppd1, Prg4,
Gnpat, Sema4a, Tecr, Kras, Csrp1, Aqp9, Acsl3, Srp9, Utp23, Pag1, Ssr2, Tmem79, Glb1l, Ythdf2, Supt16, Armh3, Dennd4c, Snta1, Trpc4ap, Suclg2, Pdap1, Cdc14b, Smap1, Ndufs2, Serpinf2,
Ptgs1, Lars2, Sfxn2, Dennd4b, Coq5, Nfia, Actl6a, Slc27a4, Cip2a, Gm10277, Hddc3, Arhgef9, Spry1, Nr1h4, Higd2a, Psmb1, Eif4g2, Dcaf5, Tmem185a, Amigo3, Cadps2, Dynlrb1, Fbxo8, Ugt1a9, Dus1l,
Tle3, Zfp428, Sult1a1, Rabep1, Nprl2, Lrrc25, Hyal3, Efhb, Fibp, Etaa1, Snx11, Flywch2, Dcaf13, Tnfsf13, Atl2, Cep20, Midn, Msrb2, Atr, Fbxl3, Lamtor5, Ppif, Actr1b, 9430015G10Rik, Snx29,
Dcun1d4, Bmal1, Dpyd, Lipt1, Jak2, Gcnt2, Fbxo31, Cstf2t, Wbp11, C6, Apod, Rbm14, Ccdc85c, Igf1r, Hap1, Ubxn10, Lmntd1, Dab2, Tgfb1i1, Slc23a2, Nlk, Grm2, Grem2, Hadhb, Anapc15,
Tor1aip2, Mrps14, Srsf10, Gfod1, Slco1a8, Aldh2, Csnk1e, Stam2, Atp5pf, Zfp446, Rundc3a, Calhm6, Fam187b, Svbp, Znhit3, Entpd8, Ak6, Psd3, Ikbkg, Eif2ak4, Elovl7, Ppib, Col16a1, Spcs3, Rbpms,
Cat, Bhlhe41, Snrpd2, 2610021A01Rik, Tamm41, Cox6c, Dgcr8, Cebpd, Hnrnpul1, Cenpn, Dcxr, Cox5b-ps, Rnf5, Chrna4, Prpf6, Med21, Aldh9a1, Gns, Tob2, Sin3a, Marveld1, Suclg1, Pla2g4f, Larp1b, Stt3b,
Igtp, Ssh2, Rai2, Myd88, Tac4, Alg11, Top6bl, Pnpla8, Mideas, Msl2, Golga7, Cd151, Cog2, Klhl38, Klhl12, Rock2, Arhgap18, Csnk1g3, Macroh2a1, Akain1, Nppc, Wipf1, Akr1b10, Nr0b2, Mex3d,
Tmem87a, Puf60, Anks1, Pds5b, Brap, Nnmt, Isg15, Chmp6, Mnt, Irgm1, Cbln3, Dhx30, Plcg1, Cnksr1, Maml3, Ttyh2, Pgk1, Lcorl, Vps51, Lrch1, Atf3, Trim34a, Cyp4v3, Apbb2, Cdk5rap3,
Hnf4a, Ppie, Ccdc127, Wdr36, Pabpc1, Pomt1, Stx8, Taco1, Zfp398, Sgf29, Donson, Enoph1, Lrtm1, Bag2, Tmem177, Slc35b2, Zfp318, Enpp1, Heatr5b, Rrm2, Ccnk, Akr1c13, Tiam2, Cnnm3, Zfp553,
Stab1, Odad4, Slc22a15, Patj, Dpf3, Rnft1, Rbm15b, Cops6, Bmp8a, Nelfa, Rora, Zfp638, Ctnnb1, Thrap3, Agpat2, Stxbp2, En2, Maea, Rtl5, Smdt1, Sik3, Zfp524, Erlec1, Spef1l, Tcaf1,
Itgb1bp1, Hsd17b12, Washc5, Fam3a, Klhdc10, Atp6v0b, Zc3h10, Tm9sf1, Crk, Cct6b, Cnpy3, Taok1, Aunip, Tmtc3, Id3, Rims2, Nsg1, Alcam, Ifi27, Pkd1, Dexi, Tnfaip2, Ireb2, Sdf4, Tfdp2,
4933406P04Rik, Zfp213, Surf6, Rps2, Pcif1, Peak1, Ube2e2, Sppl2a, Ranbp9, Ndc1, Ndufb7, Cdon, Oaf, Numb, Cenpl, Nat8f1, Ubox5, Sdhaf2, Dlg3, Rsf1, Cep70, Cdk5rap2, Mkx, Hepacam2, Kdm4d,
Recql, Abca4, Aco1, Vcp, Kcnn2, Rbp1, Gmfb, Cep112, Ahdc1, Sulf2, Kxd1, Cdk5, Sbf1, Tmem238l, Dock9, S100a3, Tatdn1, Dhx58, Tcf19, Cnpy4, Urb2, Mat1a, Foxa1, Dgat1, Zdhhc17,
Rpgr, Asah1, Actr10, Glt28d2, Luc7l3, Dmac2, Ifitm10, Wasl, Get3, Rpia, Ntn3, Rab28, Slc38a12, Dvl1, Hspb1, Tmem39a, Mien1, Capn10, Ca8, Btg3, Myo1c, Ube2v1, Mia3, Ctnna1, Fam89b,
Calm2, Cldn4, Abhd17b, Ints2, Zdhhc2, Cxcl12, Mtus1, Smim8, Zfr2, Rhou, Dhx38, Hnrnpa0, Prkar2a, Marchf5, Tmem126a, Rpl30, Sel1l, Dpysl2, Afmid, Furin, Ppp1r3b, Gm21992, Tmem14c, Tsnax, Tmem59,
Rhoa, Lancl2, Cyb561, Deaf1, N4bp3, Mturn, Fam90a1b, Hdac5, A430033K04Rik, Mrps15, Klf3, Apba1, Pdxdc1, Sft2d2, Zfp292, Gtf2h4, Hacl1, Eif3m, Aak1, Tmem25, Pold1, Npc1, Rlim, Zcwpw1, Acp1,
Tacc2, Timm17a, Slc25a11, Pdhx, Dhtkd1, Swsap1, Hal, Snx4, Ocrl, Cdkn1c, Parm1, Nol11, Taf6l, Dph6, Ric1, Ndel1, Ube2j2, Mrpl23, Uqcrfs1, Eif2b4, Kat2a, Rnf10, Tbc1d10a, Sec16b, Aebp2,
Tecpr2, Saraf, Pcca, Dusp19, Pard3, Psma6, Fam149b, Ankrd27, C8g, Cct8, Jmy, Nfu1, Acin1, Pbx3, Urb1, Senp6, Kdm5c, Slc38a2, Gkap1, Erc1, Nit2, Msh3, Slc38a3, Xbp1, Nck1,
Tmem219, Kiaa1522, Manbal, Lsm6, Anxa11, Plxnb3, Faim, Sacs, Elapor1, Eif4a3, Faap20, Oscar, Foxa3, Myo10, Cd59a, Smad6, Dyrk1a, BC025920, Hhat, Ssr3, Twf1, Gucy1b1, Naa35, Spata1, Kctd15,
Zfp148, Tra2a, Nrarp, Lrmda, Wdpcp, Kat8, Cdc34, Tmem200b, Pla2g12b, Dynlt1, Abca6, Lcp2, Usp37, Eepd1, Gprc5c, Cibar1, Tpmt, Bri3, Ndufs1, Orm1, Fam20b, Pim2, Zswim6, Tchp, Catsperd,
Rcn2, Tmem109, Rfxap, Rmp64, Nid2, Pals2, Il23a, Shf, Cnot2, Pkn2, Bcat2, Nifk, Vamp2, Mapkapk2, Rad51ap1, Ptpa, Rhog, Ifitm2, Zeb2, Nudt22, Gng5, Tmprss4, Ugt1a1, Btbd16, Hmox1,
Ipo9, Uba3, Eif4enif1, Agfg1, Rps6, Septin11, Tab1, Adgrl2, Mrpl45, Bach2, Vps4a, Atg4b, Setd5, Rit1, Fbxo7, Psmg2, Lrrc59, Gsdmd, Colec11, Cntnap2, Sptbn4, Atp9b, Sgo1, Lonrf3, Brwd1,
3110001I22Rik, Zfp189, Clint1, Ppp2ca, Cnot7, Glra1, Dicer1, Mrpl41, Zfp26, Cab39, Dpy19l4, Tafa5, Rdh1, Nol7, Mrtfb, Gpcpd1, Arhgap23, Akirin2, Acap3, Amt, Pepf, Gtf3c4, Heatr1, Catspere2, Napepld,
Zmat5, Cpeb3, Srsf6, Tmem223, Tmem217, Pfn2, Tm4sf1, Atp5mj, Chmp5, Rap2a, Sec22c, Notum, Swap70, Bloc1s3, Ddx54, Clock, Smarce1, Marchf2, Trnau1ap, Kmt5b, Wbp2, Plekha4, Atf6b, Ttl, Ccdc150,
Csde1, Bora, A1bg, Stk16, Mrrf, Fbxo34, Tmcc2, Uba7, Utp6, Mrpl58, Sdr9c7, Zscan2, Qrsl1, Lactb2, Gm10382, Ets2, Oser1, Ccpg1, Ces1f, Trip4, Aldh5a1, Esyt2, Metap1d, Aass, Fkbp14,
Gpatch8, Magohb, Scap, Slc4a9, Mcph1, Depp1, Mphosph9, Ptges, Trim13, Kif21a, Rarb, Msh6, Ppp2r3d, Rpl31, Pptc7, L2hgdh, R3hcc1l, Zc3hav1l, Aip, Cnn3, Dnajc1, Msi2, Tor2a, Bola3, Sh2d3c,
Fbxo32, Gm20547, Tmem230, Lhx1, Abhd17c, H2ac8, Zscan12, Glo1, Ces1c, Exosc9, Mpz, Trex1, Papss1, Setd6, St6galnac4, Dpp4, Clec16a, Prelid3b, Fhl1, Tial1, Slain2, Zfp207, Ndufa5, Hspb8, Cmpk1,
Alkbh5, Gm10160, Ankrd12, Ppp1r8, Slc16a12, Spsb2, Eif1a, Mettl5, Rassf5, Frmd4a, Zbtb10, Itfg1, Mettl17, Dbr1, Alkbh4, Tmem95, Gemin7, Disp2, Slc31a1, Nudcd2, Tle4, Sipa1l3, Lrrc3, Dnajc25, Zfp267,
Alg10, Ahnak, Samd1, Zfx, Sh3d19, Gjb1, Stard8, Ift43, Letmd1, Supt20, Tmem9, Rsu1, Mtmr10, Atrnl1, Mri1, Tpi1, Grina, Orai3, Npat, Ndufa9, Rnf220, Klhl25, Col28a1, Atp5f1d, Simc1,
Acot13, Rpl27a, Cux1, Sqstm1, Arhgap12, Ccdc85b, L3mbtl3, Epm2aip1, Zfp777, Zc3h7a, Tprn, Cxcl11, Uchl5, Txlng, Yap1, Dhps, Ppp4r1, Pkm, Aasdhppt, Qsox2, Mmrn1, Kcnip3, Ptpn4, Fam161b, Ppp1cc,
Cmc4, Mars2, Dnajc28, Fnta, Vezt, Rnf168, Usp1, Reep3, Srpk2, Snapc3, Tspan14, Cep295, Lrrc32, Pms1, Rbm6, Plk3, Pdlim1, Cdc7, Ints11, Cpsf2, Mfap1a, Plekha6, Plekhg6, Lrrc8c, Vps13b,
Dpy19l1, Tlnrd1, Sgta, Trip11, Map3k2, Cbll1, Arl4d, H2ac20, Hsd3b3, Oxr1, Cbx2, Aifm3, Ppp3cb, Ccdc107, Klf14, Ipo4, Ss18, Rab5if, Cdk11b, Adipor1, Tcea2, Nrf1, G3bp1, Oasl2, Hspd1,
Nphp3, Zmynd15, Tmbim1, Tac1, Cep290, Sumo3, Sh3bp5, Uroc1, Natd1, Gatad2a, Fam174a, Cdc42se2, Fgf2, Zfp748, Nxt1, B4galnt1, Fkbp1a, Tmem14a, Hic2, Armc8, Map2k7, Dync1i2, Bbs5, Insig1, Polr2a,
Zbtb48, Snrk, Gm20661, Tnfsf12, A930033H14Rik, Plekhf2, Rab13, Pcna, Ruvbl2, Ripor2, Cdk6, Psmd3, Arfgap2, Rnf123, Myo1d, Arb2a, Kcnma1, Fcna, Gtf3c3, Leprot, Kbtbd6, Rps17, Slc22a30, Xpo7, Zfp157,
Tef, Phf19, Dpagt1, Immt, Lta4h, Dph3, Specc1l, Cct7, Zbtb49, Mon2, Cep131, Trp53i11, Slc25a32, Ext2, 4930519P11Rik, Arf3, Slc19a2, Stimate, Sfmbt1, Cep85l, Tbc1d23, Ubl4a, Bud31, Tfeb, Smyd4,
Gpkow, Ndfip1, Fanca, Gca, Klhdc8b, Acbd4, Fance, Utp15, Mettl8, Cyp4f14, Cox16, Zbtb38, Cep85, Plekhg2, Mplkip, Pomgnt2, Dapk2, Spag9, Zfp598, Gbp6, Oas1b, Apon, Sh3pxd2a, Sos2, Sntg2,
Gm9955, Vasn, Anxa3, Derl1, Nfe2l1, Kansl1l, Bclaf3, Yipf1, Ptpn9, Bola2, Ift80, Mipol1, Ankrd9, Mtmr2, Tra2b, Aamdc, Ogfod1, Rhoc, Dolk, Zfp94, Nfkb2, Lhx3, Atl1, Glcci1, Tmem214,
Naxd, Chchd10, Ung, Abca17, Zfp101, Podn, Creb5, Pycr2, Crat, Efemp1, Dcaf10, Cwc15, Carmil1, Ece1, Tnpo1, Arid1b, Hsp90b1, Tab2, Isca1, Dap, Borcs8, Pym1, Cnih4, Rab40c, Ero1b,
Eef2kmt, Apobec1, H2-K1, Pir, Nubp1, Cdc42bpa, Prpsap2, Chid1, Fgf21, Cenpi, Cemip, Spata6, Med7, Tst, Syne4, Efcab11, Derl3, Il3ra, Nr1d1, Nr2f1, Ylpm1, Zfp696, Det1, Gk, Ptgfr,
Wdr73, Dusp23, Cilk1, Slc12a4, Rsph9, Mrps17, Mdm4, Tnip2, Smc3, Slc30a7, Gm5447, Pcbp2, Pip4p2, Sh2b1, Crtc2, Zfp560, Me1, Fntb, Cdc37l1, Chrac1, Mkrn2, Cdkn2aip, Vwa5a, Dzank1, Tex10,
Ttc21a, Ndufs3, Sec61b, Gstt2, Mrpl18, Dusp4, Itga2b, Cd40, Farsb, Sbk1, Kctd5, Nfe2l2, Crmp1, Togaram1, Wnt4, Pbld1, Dock1, Nit1, Zfp326, Akr1c12, Pjvk, Ywhag, Zranb2, Tm6sf2, Gys2,
Zfp715, Nudt9, Lrrc63, Spata2l, Hmox2, Blmh, Ccdc88c, Lin37, Haspin, Cpsf3, Upf1, Cops4, Med6, Dctn1, Itga6, Ppt2, Fgfrl1, Frmd4b, Nfix, Fbxo33, Hmgcs1, Abtb1, Phactr2, Otud7b, Hdgfl2,
Slc39a9, Cdk18, Slc37a1, Ctu2, Hspa9, Sall3, Pik3r1, Elapor2, Hnrnpll, Man2a1, Clec14a, Zmiz1, Gbf1, Kri1, Ddx18, Slc25a27, Bbox1, Slc6a12, Zfas1, Eif3h, Dok4, Tcaf2, Zfp180, Slc26a11, Orm2,
Alkbh7, Plxnc1, Golm1, Apol7a, Purg, Mcm4, Anpep, Tead3, Rnf186, Bcat1, Gbp8, Pex1, Dnase2a, Wdr19, Pf4, Plekhj1, Ss18l1, Ssr1, Abcg2, Adss2, Cyp2d26, Tjp3, Kcnb1, Fbxo24, Scd1,
Prrc2b, Nr2f2, Mthfs, Slc12a7, Hspa2, Pstpip2, Adamts6, Fmc1, Pum1, Urah, Ube2z, Trmt2a, Serhl, Pccb, Abhd14b, Mbtps2, Dusp22, Tmed2, Agap1, Mtmr4, Cpm, Scrt1, Spag4, Rnf185, Tars3,
Caap1, Plekhg1, Esrrg, Gnai2, Wif1, Cyp2a22, Ildr2, Zfp618, Hspa4l, Arnt, Kansl3, H2-Q6, Cyp4a14, Cep350, Pcmtd2, Bmi1, Psme2, Tmsb10, Zfp438, Mib1, Gcgr, Txnip, Pigv, Rpl5, Tesk1,
Fam222a, Vps50, Oxnad1, Taf5, Vill, Micos10, Nkiras1, Caprin2, Nfyb, Bltp3a, Kctd12, Agt, Tnfrsf9, Slc17a1, Slc25a45, Rexo2, Ergic2, Afap1, Tmem204, Slpi, Sypl1, Adgrg2, Ppara, Dot1l, Mgst1

Transcription factor: Ncoa2 (nuclear receptor coactivator 2)
